Organism: Homo sapiens
Source: Harmonizome dataset DrugBank Drug Targets
Set type: drug
Association: protein-drug associations by manual literature curation
Measurement: association by literature curation

Genes (2):
ITGA2B ITGB3

Gene set: Lefradafiban
A member of the class of pyrrolidin-2-ones that is pyrrolidin-2-one in which the 3-pro-S-hydrogen is substituted by a 2-methoxy-2-oxoethyl group, while the 5-pro-S-hydrogen is substituted by a ({4'-[N-(methoxycarbonyl)carbamimidoyl]biphenyl-4-yl}oxy)methyl group. It is an orally active prodrug of fradafiban, a figrinogen receptor antagonist. (Chemical Entities of Biological Interest Ontology, CHEBI_60634)
Link: http://www.drugbank.ca/drugs/DB04863
